# rno-miR-330-5p

Organism: Rattus norvegicus
Source: miRDB v6.0
Method: targets predicted by MirTarget, scored from 50 to 100; a score above 80 is most likely real

Predicted targets, score 80 to 90 (69):
- Acsbg1 (acyl-CoA synthetase bubblegum family member 1)
- Aifm2 (AIF family member 2, ferroptosis suppressor)
- Arid3b (AT-rich interaction domain 3B)
- Armc1 (armadillo repeat containing 1)
- Arpp21 (cAMP regulated phosphoprotein 21)
- Atg16l1 (autophagy related 16-like 1)
- Azin2 (antizyme inhibitor 2)
- Bhlhe40 (basic helix-loop-helix family, member e40)
- Cd47 (Cd47 molecule)
- Cgnl1 (cingulin-like 1)
- Csrp1 (cysteine and glycine-rich protein 1)
- Dag1 (dystroglycan 1)
- Dmp1 (dentin matrix acidic phosphoprotein 1)
- Dse (dermatan sulfate epimerase)
- Egr4 (early growth response 4)
- Epb41l1 (erythrocyte membrane protein band 4.1-like 1)
- Ets1 (ETS proto-oncogene 1, transcription factor)
- Fgd3 (FYVE, RhoGEF and PH domain containing 3)
- Glod5 (glyoxalase domain containing 5)
- Glra1 (glycine receptor, alpha 1)
- Gpd1 (glycerol-3-phosphate dehydrogenase 1)
- Gpi (glucose-6-phosphate isomerase)
- Gpr19 (G protein-coupled receptor 19)
- Gripap1 (GRIP1 associated protein 1)
- Gsn (gelsolin)
- H6pd (hexose-6-phosphate dehydrogenase (glucose 1-dehydrogenase))
- Havcr2 (hepatitis A virus cellular receptor 2)
- Iqsec3 (IQ motif and Sec7 domain ArfGEF 3)
- Klf1 (KLF transcription factor 1)
- Lnx2 (ligand of numb-protein X 2)
- Lrrc32 (leucine rich repeat containing 32)
- Mapk1 (mitogen activated protein kinase 1)
- Ncald (neurocalcin delta)
- Ncan (neurocan)
- Nectin1 (nectin cell adhesion molecule 1)
- Neu1 (neuraminidase 1)
- Ngfr (nerve growth factor receptor)
- Ocel1 (occludin/ELL domain containing 1)
- Os9 (OS9, endoplasmic reticulum lectin)
- Pgap1 (post-GPI attachment to proteins inositol deacylase 1)
- Plekhd1 (pleckstrin homology and coiled-coil domain containing D1)
- Prss35 (serine protease 35)
- Psrc1 (proline and serine rich coiled-coil 1)
- Ralgapa1 (Ral GTPase activating protein catalytic subunit alpha 1)
- Rcor1 (REST corepressor 1)
- Rgma (repulsive guidance molecule BMP co-receptor a)
- Rpusd3 (RNA pseudouridine synthase D3)
- Samd4b (sterile alpha motif domain containing 4B)
- Siglecf (sialic acid binding Ig-like lectin F)
- Slc9a3 (solute carrier family 9 member A3)
- Snap29 (synaptosome associated protein 29)
- Spock1 (sparc/osteonectin, cwcv and kazal like domains proteoglycan 1)
- Sstr3 (somatostatin receptor 3)
- Syk (spleen associated tyrosine kinase)
- Tfcp2l1 (transcription factor CP2-like 1)
- Tgm2 (transglutaminase 2)
- Tln1 (talin 1)
- Tom1 (target of myb1 membrane trafficking protein)
- Ubash3b (ubiquitin associated and SH3 domain containing, B)
- Ubiad1 (UbiA prenyltransferase domain containing 1)
- Uggt1 (UDP-glucose glycoprotein glucosyltransferase 1)
- Vps26a (VPS26 retromer complex component A)
- Wnt8b (Wnt family member 8B)
- Wnt9b (Wnt family member 9B)
- Ybey (ybeY metalloendoribonuclease)
- Zfp398 (zinc finger protein 398)
- Zfp445 (zinc finger protein 445)
- Zfp609 (zinc finger protein 609)
- Zmiz1 (zinc finger, MIZ-type containing 1)

Predicted targets, score 90 to 100 (33):
- Abcc1 (ATP binding cassette subfamily C member 1)
- Clcn4 (Cl-/H+ antiporter 4)
- Clec4a1 (C-type lectin domain family 4, member A1)
- Cln8 (CLN8, transmembrane ER and ERGIC protein)
- Copz2 (coat protein complex I subunit zeta 2)
- Cstpp1 (centriolar satellite-associated tubulin polyglutamylase complex regulator 1)
- Dact2 (dishevelled-binding antagonist of beta-catenin 2)
- Dhx33 (DEAH-box helicase 33)
- Elk1 (ETS transcription factor ELK1)
- Ggt7 (gamma-glutamyltransferase 7)
- Hip1 (huntingtin interacting protein 1)
- Homer1 (homer scaffold protein 1)
- Hspa12b (heat shock protein family A (Hsp70) member 12B)
- Hycc2 (hyccin PI4KA lipid kinase complex subunit 2)
- Ikbkb (inhibitor of nuclear factor kappa B kinase subunit beta)
- Itga5 (integrin subunit alpha 5)
- Metap1 (methionyl aminopeptidase 1)
- Palm (paralemmin)
- Sarm1 (sterile alpha and TIR motif containing 1)
- Scd (stearoyl-CoA desaturase)
- Sh3bgr (SH3 domain binding glutamate-rich protein)
- Shisa7 (shisa family member 7)
- Sirt2 (sirtuin 2)
- Slc5a3 (solute carrier family 5 member 3)
- Stxbp2 (syntaxin binding protein 2)
- Sycp1 (synaptonemal complex protein 1)
- Tnr (tenascin R)
- Tomm34 (translocase of outer mitochondrial membrane 34)
- Trmt9b (tRNA methyltransferase 9B (putative))
- Tspan18 (tetraspanin 18)
- Ubxn10 (UBX domain protein 10)
- Vldlr (very low density lipoprotein receptor)
- Zc3h10 (zinc finger CCCH type containing 10)

Transcript models since retired from RefSeq, score 80 or more (2):
- NM_001109374
- NM_001024771
